Organism: Mus musculus
Source: Enrichr library JASPAR PWM Mouse 2025
Set type: genes with a predicted binding motif of a transcription factor near the promoter
Resource: https://jaspar.elixir.no/

Genes (1243):
Aadacl4, Aars1, Abca8b, Abcf3, Abhd18, Abraxas2, Acaca, Ace2, Acmsd, Acod1, Acot1, Acot7, Actr1b, Actr6, Actrt1, Adamts15, Adat1, Adcy5, Adgb, Adgrf1, Adgrg3, Adh7, Adhfe1, Aebp1, Agap2,
Agbl1, Agr2, Agtr1a, Aifm1, Ajm1, Ak4, Akap6, Akap9, Alad, Aldh1l1, Aldh4a1, Aldh8a1, Alpk3, Alx1, Alyref, Ambn, Amigo3, Amotl2, Ang, Ank, Ankrd40cl, Ankub1, Ano2, Anxa9, Aoc1,
Apcs, Apobec1, APOBEC3H, Apoc2, Apol7a, Aqp9, Arhgap26, Arhgef11, Arid4b, Arl2bp, Arl8a, Armc5, Armc7, Armcx1, Armcx4, Arrdc3, Arrdc4, Asb10, Asb9, Ascl5, Asic5, Atg4a, Atg4c, Atic, Atoh1,
Atp10b, Atp13a3, Atp1a2, Atp1b2, Atp23, ATP5MGL, Atp6v1g2, Aven, Awat1, B2m, B3galt4, B4galt4, B4gat1, Babam2, Banf1, Bbox1, Bche, Bcl11b, Bcl2a1a, Becn2, Bex4, Bglap, Birc3, Bola1, Bpifa3,
Bpifb4, Brinp2, Brms1l, Bspry, Bst2, Btbd6, Btnl2, C1qtnf7, C1QTNF9B, C1s1, Cacna1d, Cacng1, Calcrl, Calu, Camk4, Capn13, Capn9, Cars2, Casp12, Casp14, Casp6, Cbln1, Cbr1, Ccdc142, Ccdc17,
Ccdc201, Ccdc71, Ccdc8, Ccdc80, Ccdc97, Ccl17, Ccl2, CCL21, Ccl8, Ccn2, Ccnh, Ccnq, Ccr2, Ccr7, Ccr8, Cd177, Cd200r1, Cd209a, Cd28, Cd300c, Cd53, Cd55, Cd72, Cd96, Cdc25b,
Cdc34, Cdc37l1, Cdc5l, Cdh10, Cdh12, Cdh15, CDK11A, Cdk2ap1, Cds2, CDY2A, Cenpf, Cenpq, Cenpw, Cep44, Cep72, Ces1g, CES2, Cfap107, Cfap141, Cfap410, Cfap65, Cfap74, Chchd1, Chd6, Chga,
Chia1, Chmp6, Chmp7, Chrna10, Chrna5, Chst12, Chst14, Ciao2a, Ciao3, Cib4, Ckap2l, Cks1b, Clasp1, CLDN34, Cldnd2, Clec10a, Clec12a, Clec2d, Clic5, Cln8, Clvs1, Cmtm5, Cngb3, Cnot7, Cnot9,
Cnppd1, Cnrip1, Cntd1, Cntn2, Cntrl, Coa3, Coa7, Col28a1, Colec11, Commd8, Cops4, Cops6, Cort, Cox5b, Cpa2, Cplane2, Creb5, Crisp2, Crisp3, Crtac1, Cryga, Csf2, Csnk2a2, Csrp3, Cst3,
Csta1, CTAG1B, Ctnnb1, Ctu1, Cul9, Cxadr, Cxxc1, Cyfip2, Cylc2, Cyp26b1, CYP2A7, Cyp2w1, CYP3A5, CYP4F12, Cyp4f18, CYP4F8, Cyp4x1, Cyrib, Dact3, Dbnl, DCAF8L1, Dctd, Dctn4, Dctn6, Dcun1d1,
Dcun1d4, Dcun1d5, Ddi1, DDTL, Ddx19a, Ddx25, Ddx27, Ddx39a, Defa6, DEFB105B, DEFB124, DEFB132, Dele1, Depdc1b, Depp1, Desi2, Dgkb, Dhcr7, Dhrs7c, Dip2c, Dkc1, Dkk2, Dll1, Dmac2, Dmtf1,
Dnaaf6, DNAH7, Dnajb12, Dnajc5g, Dnhd1, Dock1, Dok5, Dok7, Dpagt1, Dpep2, Dppa3, Drc12, Drg2, Drgx, Dscaml1, Dus2, Dusp28, Dusp4, Dvl2, Dync2h1, DYNLT2, Ear3, Ebf1, Ece2, Ednrb,
Eed, Efhc2, Egfl7, Egr1, Lbp, Eid3, Eif1ax, Eif3d, Eif3i, Eif3m, Eif4a3, Eif4ebp1, Elavl4, Elf3, Ell3, Elof1, Enam, Endov, Enpp3, Entpd4, Entpd6, Entpd7, Entrep3, Epcam, Epcip,
Epg5, Eppin, Epx, Epyc, Eqtn, Ercc5, Erh, Erlin2, Ermard, Ess2, Etfb, Evi2a, Exoc3l4, Exosc9, F13b, Faap20, Fam111a, Fam124b, Fam149a, Fam168a, Fam170b, Fam171b, Fam177a, FAM236B, FAM86B1,
FAM9B, Fate1, Fbl, Fbln7, Fbxo15, Fbxo48, Fbxo8, Fbxw20, Fdcsp, Fem1c, Fgd1, Fgd4, Fgfrl1, Fgl1, Fhad1, Flcn, Flrt2, Fmn1, Fndc7, Fndc8, Folr2, Foxj1, Foxs1, Fpr2, Frat1,
Fsd2, Fundc1, Fyttd1, G0s2, G2e3, G6pc1, Gabpb1, Gabrb3, Gal3st3, Galnt18, Galntl6, Galr2, Gapdh, Garem1, Garin4, Gas2l1, Gata3, Gbp6, Gdap1l1, Gen1, Gfm2, Gga2, Ggps1, Ghsr, Glmp,
Glra1, Glra2, Glra3, Glt8d2, Glyat, Gml, Gmnc, Gnb1l, GNG5B, Gngt1, Gnpda1, Gnrhr, Golga7, Got1l1, Gpihbp1, Gpr176, Gpr22, Gpr87, Gramd1c, Gramd2b, Grap2, Grem2, Gria2, Gripap1, Gsdmc,
Gstm1, Gstm2, Gtf3c5, Gtpbp1, Gtpbp3, Gtpbp8, Gucy1b1, Gsr, Gyg1, Gzmb, H2ac1, H2ac21, H2al3, H2bc1, H2bc13, H2BC5, H4C15, Hacl2, Hand2, Havcr1, Hbq1a, Hc, Hdac10, Heatr5b, Hebp1,
Heph, Hexim2, Higd1c, HLA-DQB2, Hmgcl, Hmgxb4, Hnf4g, Hnmt, Hoxa10, Hoxb8, Hoxb9, Hoxc10, Hoxc5, Hpgd, Hps1, Hpx, Hsd3b1, Hspb9, Hyls1, Ibsp, Icam2, Idi2, Ido2, Ifi211, Ifit1bl2,
Ifit2, Ifit3, Ifna7, Ift56, Ift70b, Ift80, Igdcc3, Ikzf2, Il11ra1, Il17d, Il17f, Il18rap, Il2, Il20, Il20ra, Il2ra, Il36b, Il5, Incenp, Inhca, Inka1, Ino80c, Inpp5k, Insig1, Ints5,
Ints8, Ipcef1, Iqub, Irak1bp1, Isg15, Itch, Itga10, Itga2b, Itga9, Itgb1bp2, Izumo4, Jagn1, Jarid2, Jkamp, Kansl1, Kbtbd11, Kcnh8, Kcnj3, Kcnk15, Kcnmb3, Kel, KHDC1L, KIAA0825, Kif18b, Kif20b,
Kif21b, Kif2c, Kif3b, Kirrel2, Klf6, Klf8, Klk1, Klrc1, Klrg1, Klrk1, Kpna2, Krt10, Krt26, Krt33a, Krt5, Krtap1-4, KRTAP10-11, KRTAP13-3, KRTAP4-3, KRTAP4-5, KRTAP5-11, Krtap5-2, Kti12, Lbr, Lce1m,
Nrl, Ldhd, Lefty1, Leng8, Lgalsl, Lgi3, Lgmn, Lhfpl3, LILRB5, Limd2, Llgl1, Lmf1, Lnx1, LOC107987479, LOC112694756, Lonrf3, Lrch3, Lrif1, Lrig1, Lrig3, Lrp10, Lrrc24, Lrrc40, Lrrcc1, Lsmem1,
Lta4h, LY6S, Lypd4, Lzts2, Mab21l2, Magea10, Mageb6-ps, Mall, Map2k3, Map3k19, Map4k2, Mapkbp1, Marf1, Mboat2, Mc3r, Mc5r, Metap2, Mettl17, Mettl24, Mettl3, Mettl9, Mfap1a, Mfn2, Mfsd8, Mgam2-ps,
Mgat5, Mgp, Mical3, Micu2, Mindy4b-ps, Mipep, Mitd1, Mkks, Mknk2, Mkrn2, Mmab, Mmp12, Mmp13, Mob3a, MORC2, Mpp2, Mpp4, Mpz, Mrgprg, Mrgprx1, Mroh6, Mrpl19, Mrpl30, Mrpl40, Mrpl58,
Mrps27, Mrs2, Ms4a5, MS4A6A, Msantd5, Msgn1, Msh4, Mterf4, Mtfr1l, Mtmr9, Mttp, Muc13, Muc19, Musk, Mvk, Myadml2, Mycbp2, Myg1, Myh7, Mylk3, Myo1f, Myo5c, Myom2, Naa38, Naa60,
Nanos2, Napg, Nat8, Ncbp2, Ncbp2as2, Ncoa3, Nde1, Ndor1, Ndufa2, Ndufa9, Ndufb11, Ndufs7, Nefl, Nek3, Nek8, Nelfcd, Neto1, Neurl4, Nfatc2, Nfe2l3, Nfkbiz, Nfu1, Ngdn, Nkx1-2, Nlrp1a,
Nlrp2, Nlrp3, Nlrp4e, Nlrp9b, Nmur2, Nnt, Noc2l, Myc, Nop53, Nop58, Noxred1, Npr2, Nprl3, Npvf, Nqo1, Nr1h4, Nr5a2, Nrg2, Nrn1l, Nsa2, Nt5e, Nucb2, Nup42, Nup88, NUTM2F,
Nwd1, Nxf2, Nxnl2, Oas1b, Ogfod1, Omg, Oosp2, Or10a3, OR10AG1, Or10g9, OR10H3, Or10q1, Or10w1, OR14A2, OR14C36, OR1A2, Or1r1, OR2A1, Or2a14, Or2ag2, OR2AJ1, OR2AK2, Or2b6, Or2d2, OR2T5,
OR2T7, Or2y1, Or3a1, OR4A16, Or4b1, Or4c15, OR4C16, OR4C45, OR4C46, Or4d11, Or4e1, Or4f17, Or4f6, Or4k1, Or4l1, Or4p4, Or4q3, OR4X2, Or51f1, Or51l1, Or51q1, Or52b4, OR52I1, Or52m1, Or52n4,
Or56a3, Or56b1, OR56B4, OR5AC2, Or5an1, Or5ar1, Or5au1, Or5b3, Or5d16, Or5d18, OR5F1, OR5H15, Or5k3, OR5K4, OR5P2, OR5P3, OR5T2, OR5W2, Or6c6, Or6c70, Or6c76, Or6k2, OR7A17, OR7E24, OR7G2,
Or8a1, Or8b12, Or8d1, OR8G3, OR8G5, OR8H3, Or8i2, Or8k3, OR8K5, OR8U1, Or9k2, Orm2, Ostn, Otulin, Oxt, P2ry13, P2ry2, Pacsin3, Paip2b, Pank2, Papss2, Pard3, Pard6g, Park7, Parl,
Pate2, Pcdh12, Pcdha1, Pcdha10, Pcdha4, Pcdha9, Pcdhb3, Pcdhb4, Pcdhb5, Pcdhga2, Pcdhga4, Pcdhga8, Pcdhga9, Pcdhgb1, Pcdhgb6, Pcdhgc4, Pclaf, Pclo, Pcnx2, Pdcl2, Pdcl3, Pde6a, Pdlim3, Pea15a, Peli1,
Pes1, Pex11a, Pex11b, Pex26, Pex39, Pfas, Pfdn6, Phf11, Phkg2, Phtf1, Phyhd1, Pigbos1, Pik3c2g, Pkd1l1, Pkd1l3, Pla2g4a, Plppr2, Plppr3, Plppr5, Plscr1, Plvap, Pm20d1, Pmis2, Pmpcb, Pnkd,
Pnliprp2, Pnn, Pnpla8, Poglut1, Pold4, Pole3, Polg2, Polr1a, Polr2i, Pon2, Pot1a, Potefam1, Pou5f2, Pou6f2, Ppard, Ppm1a, Ppm1d, Ppm1h, Ppp1r9b, Ppp2r5a, Ppt1, PRAMEF7, Prdx4, Prex2, Prickle1,
Prim1, Prkrip1, Prl, Proc, Proz, Prpf40b, Prr15l, PRR23B, Prss2, Prss58, Prxl2c, Psmd5, Psmd9, Ptcra, Ptgdr, Ptp4a1, Ptpra, Ptprc, Pudp, Pus3, Pwp1, PWWP4, Pxdn, Pxk, Pxmp2,
Pzp2, Qrfpr, Qrich1, Rab2a, Rad51c, Raet1e, Ramp1, Rap1b, Rarg, Rbks, Rbm12b1, Rbm15, Rbm43, Rbm46, Rbmx2, RBMY1D, Rcan1, Rdh16, Reep2, REG1A, REG1B, Retreg2, Rfc3, Rhot1, Ripk2,
Ripor2, Rnaseh1, RNASET2, Rnd2, RNF103-CHMP3, Rnf133, Rnf14, Rnf144b, Rnf150, Rnf17, Rnf26, Rnf7, Rpe65, Rpl35, Rpl39, Rplp1, Rpp40, Rps23, Rrad, Rrh, Rrp15, Rsbn1, Rspo3, Rtkn, Rtl8c,
Rubcn, Runx2, Rxfp2, Rybp, Sacs, Sash3, Saxo5, Scn2a, Scpppq1, Sde2, Sdhaf1, Selenbp1, Selenom, Senp2, Septin11, Sergef, SERPINA1, SERPINA3, SERPINB1, SERPINB3, Serpinb6a, Serpinb9, Serpini2, Sf3b3, Sf3b6,
Sft2d1, Sgf29, Sgpp2, Sh2b2, Sh2d1b1, Sh2d4a, Sidt1, Sirpb1a, Skor2, Skp1, Slamf7, Slc12a9, Slc16a11, Slc16a12, Slc17a3, Slc17a8, Slc19a1, Slc22a14, Slc22a2, Slc22a6, SLC22A9, Slc24a5, Slc25a42, Slc25a48, Slc28a2,
Slc2a2, Slc38a1, Slc3a2, Slc46a2, Slc48a1, Slc50a1, Slc52a3, SLC60A2, Slc6a13, Slc6a20b, Slc9c1, SLCO1A2, Slco4a1, Slf1, SLFN12L, Slfn5, Slitrk6, Sltm, Slx4ip, Smc4, Smc6, Smim3, Smim8, Snapin, Sntg2,
Snx1, Sofu1, Sord, Sox1, Spaca5, Spag1, Spag17, Spag6, Sparcl1, SPATA31F1, Spata9, Spcs3, SPIN2B, Spint4, Spns1, Spop, Sppl2c, Spry1, Spry4, Srf, Srgap1, Srsf11, Srsf4, Ssbp3, Ssu2,
SSX4B, St18, ST20-MTHFS, St8sia5, Stk25, Stk26, Stmn4, Stx5a, Stx7, Stxbp2, Styx, Sulf1, Sult2a1, Sun3, Surf6, Svs3a, Sybu, Syce1, Sycp3, Syndig1, Syne1, Taar2, TAAR8, Tac1, Taf6l,
Tank, TAS2R10, TAS2R14, Tatdn3, Tbc1d13, Tbc1d15, Tbc1d30, Tbc1d7, Tbc1d9, Tbcd, Tbk1, Tbx22, Tceal6, Tceanc2, Tcf7l2, TCL1B, Tcn2, Tecrl, Tenm3, Tex14, Tex22, Tex46, Tex48, Tex51, Tfap2b,
Thbd, Thsd1, Ticrr, Tkt, Tktl1, Tlcd1, Tll1, Tll2, Tlr6, Tlr9, Tm2d3, Tm9sf2, Tmc7, Tmco6, Tmem106b, Tmem177, Tmem179b, TMEM191B, Tmem207, Tmem215, Tmem234, Tmem243, Tmem248, Tmem271rt, Tmem38b,
Tmem40, Tmem45b, Tmem60, Tmem61, Tmem63b, Tmem89, Tmod4, Tmprss11f, Tmt1a, TNFRSF10D, Tnfrsf9, Tnfsf4, Top1mt, TP53BP2, Tpd52l2, Tph2, Tppp2, Tpsb2, Tra2b, Trabd, Trap1, Trappc10, Trappc3l, Trappc6b, Trat1,
Trim14, Trim26, Trim43b, Trim44, Trim5, Trim63, Trim68, Trim72, Trmt2a, Trp53i11, Trp53rkb, Tsfm, Tsga10, Tshb, Tsks, Tsnaxip1, Ttc14, Ttc23, Ttc6, Ttll10, Tuba1b, Tut1, Txk, Uba1, Ubald2,
Ube3a, Ubl4a, Ubn1, Ubqlnl, Ubxn8, Ucn3, Ugt1a1, Ugt1a6a, Ugt3a2, Unc80, Unc93a, Usp44, Usp45, Usp48, Usp49, Utp23, Uvssa, Vdac2, Vgll3, Vmac, VN1R4, VN1R5, Vps13b, Vps28, Vps41,
Vps4b, Vwa5a, Vwf, Wasf3, WASHC2C, Wdr55, Wdr81, Wdr90, Wdr93, Wee2, Wrnip1, Xab2, Yipf1, Yipf6, Ykt6, Ypel1, Ypel3, Zbtb12, Zbtb38, Zfp14, Zfp212, Zfp260, Zfp354a, Zfp354b, Zfp473,
Zfp692, Zfp775, Zkscan7, Zmat4, ZNF160, ZNF34, ZNF397, ZNF429, ZNF475, ZNF780A, ZNF804B, ZNF845, ZNF892, Znhit2, Zranb3, Zscan21, Zscan26, Zzz3

Gene list: RHOX11
